# broad-based gait

Organism: Homo sapiens
Source: Harmonizome dataset HPO Gene-Disease Associations
Set type: phenotype
Association: gene-phenotype associations by mapping disease genes to disease phenotypes
Measurement: association by data aggregation

An abnormal gait pattern in which persons stand and walk with their feet spaced widely apart. This is often a component of cerebellar ataxia. (Human Phenotype Ontology, HP_0002136)

Genes (19):
- ATCAY (ATCAY kinesin light chain interacting caytaxin)
- ADGRG1 (adhesion G protein-coupled receptor G1)
- FLVCR1 (FLVCR choline and heme transporter 1)
- TBP (TATA-box binding protein)
- SHANK3 (SH3 and multiple ankyrin repeat domains 3)
- SMS (spermine synthase)
- SATB2 (SATB homeobox 2)
- UBE3A (ubiquitin protein ligase E3A)
- VLDLR (very low density lipoprotein receptor)
- NRXN1 (neurexin 1)
- TRPV4 (transient receptor potential cation channel subfamily V member 4)
- HSD17B10 (hydroxysteroid 17-beta dehydrogenase 10)
- CDKL5 (cyclin dependent kinase like 5)
- PIGL (phosphatidylinositol glycan anchor biosynthesis class L)
- MECP2 (methyl-CpG binding protein 2)
- TRIM2 (tripartite motif containing 2)
- KMT2A (lysine methyltransferase 2A)
- ITPR1 (inositol 1,4,5-trisphosphate receptor type 1)
- MYOT (myotilin)

Link: http://compbio.charite.de/hpoweb/showterm?id=HP:0002136
